clathrin-sculpted vesicle
Gallus gallus, Gene Ontology annotations

A clathrin-sculpted lipid bilayer membrane-enclosed vesicle after clathrin release.

Identifier: GO:0060198
Synonyms: clathrin sculpted vesicle
Parent terms: is a clathrin-coated vesicle
Aspect: cellular component
Evidence codes: IEA electronic annotation

Genes annotated directly (2):
- PI4K2A (phosphatidylinositol 4-kinase type 2 alpha): is active in, IEA
- SLC30A3 (solute carrier family 30 member 3): is active in, IEA
